Organism: Homo sapiens
Source: LncTarD

Positively regulated targets (1):
- PHB2 (prohibitin 2): Cardiovascular system disease, ceRNA(miR-539), apoptosis process(-); PMID 30188595, 24710105

Regulator (lncRNA or gene): CARL
